mitotic sister chromatid separation
Mus musculus, Gene Ontology annotations

The process in which sister chromatids are physically detached from each other during mitosis.

Identifier: GO:0051306
Synonyms: mitotic sister chromatid resolution; sister chromatid separation during mitosis
Parent terms: is a chromosome separation; is a mitotic cell cycle process; part of mitotic sister chromatid segregation
Aspect: biological process
Evidence codes: IBA biological aspect of ancestor; IEA electronic annotation; IMP mutant phenotype; ISO sequence orthology; ISS sequence or structural similarity

Genes annotated directly (5):
- Arhgap33os (Rho GTPase activating protein 33, opposite strand): involved in, IEA; IBA
- Dis3l2 (DIS3 like 3'-5' exoribonuclease 2): involved in, ISS; IEA; ISO
- Ncaph2 (non-SMC condensin II complex, subunit H2): involved in, IMP (occurs in double-positive, alpha-beta thymocyte) PMID:27737961; IBA
- Ppp2r1a (protein phosphatase 2, regulatory subunit A, alpha): acts upstream of or within, IMP PMID:24899574
- Tex14 (testis expressed gene 14 intercellular bridge forming factor): involved in, IMP PMID:22405274; IEA; IBA
